Organism: Homo sapiens
Source: Harmonizome dataset HMDB Metabolites of Enzymes
Set type: metabolite
Association: protein-metabolite associations by manual literature curation
Measurement: association by literature curation

Genes (34):
APOA1, LIPA, CPT1A, MOGAT3, MGLL, DGAT2, LIPF, MOGAT2, MOGAT1, CEL, PNLIPRP2, PLB1, APOE, LIPC, SLC27A1, LIPE, PNPLA3, CPT1B, PNLIPRP1, APOC3, PNPLA4, P4HB, APOB, CES1, MTTP,
LPL, CD36, APOA4, DGAT1, CPT2, PNLIP, CETP, APOA5, LIPG

Gene list: TG(20:1(11Z)/20:4(5Z,8Z,11Z,14Z)/20:3n6)
Link: http://www.hmdb.ca/metabolites/HMDB50668
